Organism: Homo sapiens
Source: Probes & Drugs

Targets (6):
- GARS1 (glycyl-tRNA synthetase 1): biochemical pActivity 4.44
- HSPA1A (heat shock protein family A (Hsp70) member 1A): biochemical pActivity 6.3
- CCK (cholecystokinin): biochemical pActivity 6.0
- P2RX2 (purinergic receptor P2X 2): biochemical pActivity 7.83
- ADRA2C (adrenoceptor alpha 2C): biochemical pActivity 8.51
- P2RX3 (purinergic receptor P2X 3): biochemical pActivity 7.84

Compound: ATP
